Disease: Rh isoimmunization
Species: Homo sapiens
Database: Rat Genome Database disease ontology annotations
Identifier: DOID:4175
Synonyms: maternal alloimmunization; pregnancy induced alloimmunization; Rh incompatibility affecting management of mother
Parent terms: is a blood group incompatibility; is a hematopoietic system disease
Evidence codes: IAGP association of genotype and phenotype

Genes annotated directly (1):
- RHD (Rh blood group D antigen): IAGP from OMIM
